myofibril
Rattus norvegicus, Gene Ontology annotations

The contractile element of skeletal and cardiac muscle; a long, highly organized bundle of actin, myosin, and other proteins that contracts by a sliding filament mechanism.

Identifier: GO:0030016
Parent terms: is a contractile muscle fiber
Child terms with annotated genes: sarcomere (224); myofilament (20); costamere (21); cardiac myofibril (10); skeletal muscle myofibril (1)
Aspect: cellular component
Evidence codes: IBA biological aspect of ancestor; IDA direct assay; IEA electronic annotation; ISO sequence orthology; ISS sequence or structural similarity

Genes annotated directly (22):
- Ankrd23 (ankyrin repeat domain 23): located in, IDA PMID:14583192
- Arhgef25 (Rho guanine nucleotide exchange factor 25): located in, ISS; ISO
- Capn3 (calpain 3): located in, IDA PMID:19144634
- Casq1 (calsequestrin 1): located in, IDA PMID:15684334
- Col6a1 (collagen type VI alpha 1 chain): is active in, IEA; ISO
- Dmd (dystrophin): located in, IDA PMID:12890920; IEA
- Myh6 (myosin heavy chain 6): located in, IDA PMID:10651160; IEA; ISO
- Myh7 (myosin heavy chain 7): located in, IDA PMID:26150528; IEA; ISO
- Myl12b (myosin light chain 12B): is active in, IBA
- Myl2 (myosin light chain 2): is active in, IBA | located in, IDA PMID:11448842; ISO
- Myl7 (myosin light chain 7): is active in, IBA
- Myl9 (myosin light chain 9): is active in, IBA
- Neb (nebulin): located in, IDA PMID:15745747
- Pde4d (phosphodiesterase 4D): located in, IDA PMID:11134006
- Pde4dip (phosphodiesterase 4D interacting protein): located in, IDA PMID:11134006
- Plec (plectin): is active in, ISO | located in, IEA
- Psma6 (proteasome 20S subunit alpha 6): located in, IDA PMID:15561103
- Tmod1 (tropomodulin 1): located in, ISS; ISO
- Tnni3 (troponin I3, cardiac type): located in, IDA PMID:11448842
- Tnnt2 (troponin T2, cardiac type): located in, IDA PMID:11448842; ISO
- Ttn (titin): located in, IDA PMID:15745747
- Twf1 (twinfilin actin-binding protein 1): is active in, IBA | located in, ISO

Genes annotated directly: located in, ISO (16):
- Ankrd2 (ankyrin repeat domain 2)
- Alpg (alkaline phosphatase, germ cell)
- Ablim2 (actin binding LIM protein family, member 2)
- Sco1 (synthesis of cytochrome C oxidase 1)
- Myl1_v1
- Myod1 (myogenic differentiation 1)
- Twf2 (twinfilin actin-binding protein 2)
- Actg1 (actin, gamma 1)
- Actg1l1 (actin, gamma 1 like 1)
- Myl1 (myosin, light chain 1)
- Asph (aspartate-beta-hydroxylase)
- Mybpc3 (myosin binding protein C3)
- Lrrc10 (leucine-rich repeat-containing 10)
- Ankrd1 (ankyrin repeat domain 1)
- Syne2 (spectrin repeat containing nuclear envelope protein 2)
- Tpm1 (tropomyosin 1)

Genes annotated directly: located in, IEA; ISO (8):
Nrap, Myh13, Abra, Myh4, Kcnj8, Lmod1, Lmod2, Myh2

Genes annotated directly: located in, IEA (8):
Alpp, Cald1, Myh1, Myh11, Myh3, Myh7b, Myh8, Vcl

Further genes annotated to more specific terms (201):
Myom1, Actn3, Actc1, Klhl41, Rpl6, Ryr2, Jph2, Parva, Myoz2, Ilk, Fbp2, Pdlim2, Kcnn2, Svil, Myzap, Synpo2l, Smn1, Fxr1, Scn1a, Tnnc2, Kcne1, Pdlim5, Dag1, Frg1, Trpc1,
Bbs5, Pdlim7, Calm1, Fhl2, Obscn, Arf1, Tmod4, Fbxl22, Rpl17, Asb2, Bag3, Dst, Scn3b, Lrrc39, Prickle4, Actn4, Abcc9, Tnnc1, Myot, Kcna5, Kat2b, Jup, Sptan1, Tcap, Myl3,
Stk11, Rpl7, Rem1, Ahnak, Rpl4, Cav3, Dnajb4, Ldb3, Sri, Mybpc1, Itgb1bp2, LOC134478835, Synm, Slc8a1, Ppp3ca, Pde4b, Homer1, Myoz3, Scn5a, Fbxo32, Smpx, Cfl2, Cacna1d, Lmod3, Akap4,
Smtnl1, Mybpc2, Fhod3, Adra1a, Pdlim3, Ppp2r5a, Trim54, Grk3, Acta1, Parvb, Igfn1, Ctnnb1, Pak1, Flna, Anxa5, Mef2c, Csrp1, Pdlim1, Mtm1, Trim63, Dctn4, Ank2, Slc4a1, Jph1, Myom3,
Dnajb6, Mybphl, Atp2a1, Pdlim4, Fkrp, Lman1, Myoz1, Kcnn3, Cryab, Csrp3, Synpo, Rpl15, Tnnt3, Nebl, Dnajb7, Mypn, Ak1, Fhl3, Myo18b, Tnnt1, Tnni2, Myl4, Ppp1r12a, Calm2, Fkbp1b,
Bmp10, Sync, Ank3, Capzb, Cavin4, Syne1, Cacna1c, Bin1, Palld, Nos1ap, Scn8a, Csrp2, Aldoa, Actn2, Rtl1, Glrx3, Pgm5, Timp4, Hrc, Tmod3, Grin2b, Ppp1r12b, Psen2, Sphkap, Flnc,
Klhl40, Polr2m, Mybph, Ank1, Ggps1, Ca3, C16h10orf71, Des, Synpo2, Hspb1, Palldl1, Ky, Calm3, Prkd1, Nos1, Stub1, Pyroxd1, Rtn2, Sptbn1, Pgm1, Cab39, Sdc4, Nbr1, Adprhl1, Kcnn1,
Habp4, Krt8, Simc1, Ahnak2, S100a1, Xirp2, Krt19, Atp2b4, Hdac4, Trim32, Ppp3cb, Casq2, Mmp2, Mtmr12, Cmya5, Myom2, Cacna1s, Slc2a1, Nexn, Tnni1, Fkbp1a, Ryr1, Sqstm1, Actn1, Unc45b,
Tmod2
